Organism: Rattus norvegicus
Source: miEAA, Cellular miRNAome Highly expressed mature

microRNAs (8):
- rno-let-7f-5p
- rno-miR-143-3p
- rno-miR-181a-5p
- rno-miR-127-3p
- rno-let-7c-5p
- rno-miR-27a-3p
- rno-miR-22-3p
- rno-miR-21-5p

microRNA set: Highly expressed in Fibroblast foreskin neonatal
